GO term: polyamine transport
Species: Pseudomonas aeruginosa PAO1
Database: Gene Ontology annotations
Description: The directed movement of polyamines, organic compounds containing two or more amino groups, into, out of or within a cell, or between cells, by means of some agent such as a transporter or pore.
Identifier: GO:0015846
Parent terms: is a nitrogen compound transport
Child terms with annotated genes: putrescine transport (19); spermidine transport (11); polyamine transmembrane transport (18)
Aspect: biological process
Evidence codes: IEA electronic annotation; IMP mutant phenotype

Genes annotated directly (2):
- spuD (putrescine ABC transporter substrate-binding protein SpuD): involved in, IMP PMID:12081945; IEA
- spuE (spermidine ABC transporter substrate-binding protein SpuE): involved in, IMP PMID:12081945; IEA

Genes annotated directly: involved in, IEA (12):
PA0203 PA0206 PA0295 PA0323 PA0326 PA0603 PA1410 PA2592 PA2711 potA2 potD spuF

Further genes annotated to more specific terms (16):
PA0204, PA0205, PA0324, PA0325, PA0602, PA0604, PA0605, PA1540, PA1541, PA3252, PA3253, PA4985, potB, potC, spuG, spuH
